chr8 124821978 124822051
Homo sapiens, miEAA, miRBase Cluster precursor

microRNAs (2):
hsa-mir-4662a, hsa-mir-4662b
